Organism: Homo sapiens
Source: DisGeNET, all sources
Class: Disease or Syndrome

Score 0.3 or more (13):
DNM2 MTMR14 ACTA1 BIN1 MTM1 MYH7 RYR1 STIM1 TPM2 TPM3 SELENON ORAI1 CCDC78

Disease: Myopathy, Centronuclear, 1
UMLS: C4551952
